# Opsins R-HSA-419771

Organism: Homo sapiens
Source: Enrichr library Reactome 2022
Set type: genes taking part in a curated pathway
Resource: https://reactome.org/download-data

Genes (9):
RRH, RGR, OPN1LW, OPN1SW, OPN1MW3, OPN5, RHO, OPN4, OPN3
